Organism: Schizosaccharomyces pombe
Source: Gene Ontology annotations
Aspect: biological process
Evidence codes: IBA biological aspect of ancestor; IMP mutant phenotype

Genes annotated directly (3):
- inv2 (beta-fructofuranosidase): involved in, IBA
- mal1 (maltase alpha-glucosidase Mal1): involved in, IBA
- inv1 (external invertase, beta-fructofuranosidase Inv1): involved in, IMP PMID:9535817; IBA

GO term: sucrose catabolic process
The chemical reactions and pathways resulting in the breakdown of sucrose, the disaccharide fructofuranosyl-glucopyranoside.
Identifier: GO:0005987
Synonyms: sucrose breakdown; sucrose catabolism; sucrose degradation
Parent terms: is a sucrose metabolic process; is a disaccharide catabolic process
